# papaverine TTD 00010035

Organism: Homo sapiens
Source: Enrichr library DSigDB
Set type: genes related to a drug: targets, kinase assay hits, perturbation signatures and literature links
Resource: http://tanlab.ucdenver.edu/DSigDB/DSigDBv1.0/

Genes (14):
- PDE4D (phosphodiesterase 4D)
- CREBBP (CREB binding lysine acetyltransferase)
- CYP2C9 (cytochrome P450 family 2 subfamily C member 9)
- CYP1A2 (cytochrome P450 family 1 subfamily A member 2)
- EHMT2 (euchromatic histone lysine methyltransferase 2)
- PDE5A (phosphodiesterase 5A)
- CYP3A4 (cytochrome P450 family 3 subfamily A member 4)
- CYP2D6 (cytochrome P450 family 2 subfamily D member 6 (gene/pseudogene))
- PDE4B (phosphodiesterase 4B)
- NFE2L2 (NFE2 like bZIP transcription factor 2)
- CBX1 (chromobox 1)
- CYP2C19 (cytochrome P450 family 2 subfamily C member 19)
- THPO (thrombopoietin)
- TDP1 (tyrosyl-DNA phosphodiesterase 1)
